Relations of Homo sapiens MBD3L3 in curated interaction databases, through Pathway Commons

MBD3L3 interacts with TRIML2 (IntAct/BioGRID) [PMID 32296183].